# ZNF627 (zinc finger protein 627)

Organism: Homo sapiens
Source: ChEA3 tissue library, skin
Content: genes co-expressed with the factor in samples of this tissue

Co-expressed genes (300):
AC092628.3, RP11-115A15.4, CYCSP32, C1GALT1P1, RP11-15B24.3, CTB-52I2.3, TMA16P2, RP1-258N20.3, MRPS10P2, RP11-447H19.2, RP11-457D20.2, CBX1P3, OSBPL9P1, PITX3, RP11-100G15.12, RP11-344G13.2, RP13-228J13.6, RP11-124D9.1, RP11-241J12.3, RP11-488L18.6, CH17-124M20.1, RP3-369A17.6, PRR13P2, RP11-241I20.4, RBM7,
AC006026.9, PLEKHG7, RP11-157L3.9, ZNF177, ABCF2P1, RP11-54I5.1, EXTL2, PEBP1P3, OR2A15P, CTD-3018O17.6, HNRNPA1P11, RBBP4P4, FASLG, ZKSCAN8P1, RPL32P26, HSPE1P21, CDK2AP2P1, LAMP5, NBPF7P, RP11-34P1.1, RBM22P12, PPIAP33, POU6F1, RP11-611O2.3, RP1-182O16.1,
CHDH, TMEM39A, CTD-2501B8.1, RP11-341B24.3, RPL21P42, MDM2, HNRNPA1P30, AC130709.1, RP13-93L13.2, ZNF605, CTD-2192J16.20, RP11-364M6.1, RPL9P2, RPS9P1, COPS2, TXNP3, DNM1P34, ZG16, NDUFB4P10, AC024067.1, MIER1, AC006116.13, CTD-2666L21.1, RP11-758N13.3, OR7E21P,
TCAM1P, MRPL30P1, TRAPPC13, SARDH, IFT80, ATP5PBP7, HTR2B, SLC30A4, FTH1P22, PDCL3P1, RO60, HMGB1P9, HNRNPCP7, UBE2NP1, EXOC6, GTF2E1, CYCSP44, SPDYE9, SAR1A, MFAP2, RP11-861L17.2, TVP23CP1, ETNK1, AK4P2, RP11-532F6.2,
ALDH8A1, CIROZ, LRRC49, NAA25, AC105339.1, ZNF559, SPDYE11, SNX6, AC005154.8, ZNF253, NIM1K, RP11-3K24.3, GALNT9, RP11-288D15.1, RP11-111H13.1, AF001550.9, RP11-474L11.5, CHEK2, SLC22A11, AC114973.1, CNPY2, EEF1A1P42, ZNF804A, CHM, SKP1,
TBK1, RP11-500G9.1, ZMYM5, EXOC3L2, RPL26P30, GDF5-AS1, RPL21P103, CLIC2, CYP3A43, GULP1, LILRA2, RP11-203F10.6, USP9YP10, ACTL11P, MYL10, GCNT3, SEC22B, ARL14EP, LIPT1, TPMTP2, GTPBP8, CASP16P, ZNF652P1, MYL3, BEX3,
RPL3P8, TLCD3B, RP11-268P4.2, COX6CP6, RP11-553P9.1, AC006386.1, AC012005.1, NSL1, CYP17A1, ZMAT5, NPHP1, TSGA13, ACTBP14, TDP2, ZNF785, ZNF845, ARID5B, THG1L, PSMD6, CCDC162P, AC093850.1, IAPP, PINLYP, PFDN4, RPL5P17,
ZNF334, CTD-2515H24.1, LCA5, LY96, AC063976.7, ACTG1P18, RP11-546M4.1, MAGOHB, LYRM4, CTC-451P13.1, RIMKLA, NBPF17P, CRBN, DMGDH, FTLP2, RP11-107F6.4, RP11-552J9.9, CCDC192, DNAJC17, ZNF815P, PDCL3P5, AGAP13P, FNIP1, ZNF430, LDAH,
RP11-557J10.3, PRELID2, ANKRD10, RPL23AP19, SULT1A4, ARPC3P2, NPM1P22, CCDC160, AK9, AP004289.1, ELP2, RP11-152F13.10, ZNF461, AF196972.4, PCGF1, HERPUD1, SPMIP5, RPL5P35, C6orf163, UBA52P3, AC007899.3, DHODH, UFSP2, ZNF18, ASRGL1,
TMEM37, SPDYE8, AL354828.1, KCNK3, CLEC4C, RP11-1018J11.1, RP11-91A18.1, ZFR2, AGAP12P, RPL3P5, BICC1, RGS2, RP11-19J5.1, ZNF331, MKRN9P, ZBTB26, PGM3, ARPC3P5, RPL31P52, ARL11, RP11-323I15.3, GATAD1, ANGPTL3, GAPDHP38, ASS1P4,
GAPDHP47, BCL2L15, RP11-586D19.1, HNRNPCP3, RP11-809N15.3, CTD-2192J16.17, GAPDHP72, EEF1A1P28, DPYSL2, USP9YP3, SULT1A3, EIF1AY, MARCHF6, RP11-646I6.3, TXNL1, HMGB1P39, EIF5AP2, LDHBP2, COP1P1, EXTL2P1, MRPL42, ZNF221, FRMPD3, DPH3, TLK1,
CDH17, RPL23AP2, SYNE4, RBBP4P1, CEP41, ATF4P1, ATF4P2, RWDD2B, FUT9, HYCC1, RP11-539G18.1, NECAB2, WASF3, ASGR1, ASS1P5, PSMA3P1, SPATA1, RP11-1281K21.2, DAND5, HSD17B14, PEX2, SNX4, PSMA4, GEMIN8, DNAJC18
